cytosolic tRNA wobble base thiouridylase complex
Macaca mulatta, Gene Ontology annotations

A complex of two proteins involved in the thiolation of uridine 34 (U34) of tRNAs decoding two-family box triplets.

Identifier: GO:0002144
Parent terms: is a intracellular protein-containing complex; is a sulfurtransferase complex
Aspect: cellular component
Evidence codes: IBA biological aspect of ancestor

Genes annotated directly (1):
- CTU1 (cytosolic thiouridylase subunit 1): part of, IBA
